allergic rhinitis
Homo sapiens, Alliance of Genome Resources disease annotations

A rhinitis that is an allergic inflammation and irritation of the nasal airways involving sneezing, runny nose, nasal congestion, itching and tearing of the eyes caused by exposure to an allergen such as pollen, dust, mold, animal dander and droppings of cockroaches or house dust mites.

Identifier: DOID:4481
Synonyms: allergic rhinitides; ALRH; atopic rhinitis; non-seasonal allergic rhinitis; perenial allergic rhinitis; pollenosis
Parent terms: is a respiratory allergy; is a rhinitis
Evidence codes: IAGP association of genotype and phenotype; IDA direct assay; IEA electronic annotation; IEP expression pattern; IGI genetic interaction; IMP mutant phenotype

Associated genes (99):
- ABCB1 (ATP binding cassette subfamily B member 1): implicated, IAGP PMID:24040855
- ADIPOQ (adiponectin, C1Q and collagen domain containing): marker, IEP PMID:19725899
- ALOX5 (arachidonate 5-lipoxygenase): marker, IEP PMID:16677242
- ALOX5AP (arachidonate 5-lipoxygenase activating protein): marker, IEP PMID:19364335
- APOA4 (apolipoprotein A4): marker, IEP PMID:20810159
- BCL2 (BCL2 apoptosis regulator): marker via orthology, IEA based on Bcl2 (Rno)
- BDNF (brain derived neurotrophic factor): marker, IEP PMID:18266897
- CAT (catalase): marker, IEP PMID:20493834
- CCL11 (C-C motif chemokine ligand 11): implicated via orthology, IEA based on Ccl11 (Rno)
- CCL13 (C-C motif chemokine ligand 13): implicated via orthology, IEA based on Ccl11 (Rno)
- CCL2 (C-C motif chemokine ligand 2): marker, IEP PMID:9865755
- CCL26 (C-C motif chemokine ligand 26): marker, IEP PMID:23883806
- CCL5 (C-C motif chemokine ligand 5): marker, IEP PMID:20459697
- CCR2 (C-C motif chemokine receptor 2): marker, IEP PMID:17982926
- CCR5 (C-C motif chemokine receptor 5): marker, IEP PMID:17982926
- CD40 (CD40 molecule): marker, IEP PMID:19086656
- CD40LG (CD40 ligand): marker, IEP PMID:19086656
- CD86 (CD86 molecule): marker, IEP PMID:17088138
- CHIA (chitinase acidic): marker, IEP PMID:20422678
- CHIT1 (chitinase 1): marker, IEP PMID:20422678
- CLEC16A (C-type lectin domain containing 16A): implicated, IAGP PMID:32082391
- CMA1 (chymase 1): marker, IEP PMID:11549546
- CRLF2 (cytokine receptor like factor 2): implicated, IDA PMID:29413340
- CTLA4 (cytotoxic T-lymphocyte associated protein 4): implicated, IAGP PMID:23663310
- CXCR1 (C-X-C motif chemokine receptor 1): marker, IEP PMID:12532104; IEP PMID:14688334
- CXCR2 (C-X-C motif chemokine receptor 2): marker, IEP PMID:12532104
- CYP2C19 (cytochrome P450 family 2 subfamily C member 19): implicated, IAGP PMID:26416193
- DNAH5 (dynein axonemal heavy chain 5): implicated, IAGP PMID:32082391
- EGR1 (early growth response 1): implicated, IAGP PMID:19833116
- EMSY (EMSY transcriptional repressor, BRCA2 interacting): implicated, IAGP PMID:30170133
- ERCC1 (ERCC excision repair 1, endonuclease non-catalytic subunit): implicated, IAGP PMID:35693108
- F2 (coagulation factor II, thrombin): marker, IEP PMID:21711961
- F2RL1 (F2R like trypsin receptor 1): marker, IEP PMID:17727088
- FCGR3A (Fc gamma receptor IIIa): implicated, IAGP PMID:18199088
- FGA (fibrinogen alpha chain): implicated, IDA PMID:21887273
- FLG (filaggrin): implicated, IAGP PMID:21219289
- GLCCI1 (glucocorticoid induced 1): implicated, IAGP PMID:29981236
- GSTO1 (glutathione S-transferase omega 1): marker, IEP PMID:21410266
- GSTP1 (glutathione S-transferase pi 1): implicated, IAGP PMID:17181111
- HLA-DQB1 (major histocompatibility complex, class II, DQ beta 1): implicated, IAGP PMID:22032123; IAGP PMID:9641569
- HLA-G (major histocompatibility complex, class I, G): marker, IEP PMID:20487636
- HMOX1 (heme oxygenase 1): marker, IEP PMID:16540907
- ICAM1 (intercellular adhesion molecule 1): marker, IEP PMID:19047814; IEP PMID:20128420
- IFNG (interferon gamma): implicated via orthology, IEA based on Ifng (Rno) | marker, IEP PMID:12787306
- IFNGR1 (interferon gamma receptor 1): implicated, IAGP PMID:12851715
- IGHE (immunoglobulin heavy constant epsilon): implicated, IAGP PMID:25171866
- IL10 (interleukin 10): marker, IEP PMID:23883806; IEP PMID:19505388
- IL12RB1 (interleukin 12 receptor subunit beta 1): implicated, IAGP PMID:24997981
- IL13 (interleukin 13): marker, IEP PMID:8520776 | implicated, IAGP PMID:23996716; IAGP PMID:17091279; IAGP PMID:22852128; 1 more
- IL13RA2 (interleukin 13 receptor subunit alpha 2): marker, IEP PMID:21462799
- IL17A (interleukin 17A): marker, IEP PMID:19226302; IEP PMID:21535180; IEP PMID:19968632 | implicated, IAGP PMID:22507625
- IL17F (interleukin 17F): marker, IEP PMID:19968632
- IL18 (interleukin 18): implicated, IAGP PMID:12532106; IAGP PMID:16406079; IAGP PMID:22840759
- IL1A (interleukin 1 alpha): implicated, IAGP PMID:14533660
- IL1B (interleukin 1 beta): marker, IEP PMID:7750009
- IL1R1 (interleukin 1 receptor type 1): implicated, IDA PMID:18637763
- IL2 (interleukin 2): marker via orthology, IEA based on Il2 (Rno) | marker, IEP PMID:17608155
- IL25 (interleukin 25): marker, IEP PMID:19968632
- IL3 (interleukin 3): implicated, IAGP PMID:23953855
- IL4 (interleukin 4): marker, IEP PMID:8908280; IEP PMID:9893928; IEP PMID:14653048; 4 more | implicated, IAGP PMID:30170133 | marker via orthology, IEA based on Il4 (Rno)
- IL5 (interleukin 5): marker via orthology, IEA based on Il5 (Rno) | marker, IEP PMID:22186238
- IRAK4 (interleukin 1 receptor associated kinase 4): implicated, IAGP PMID:21738793
- ITGB2 (integrin subunit beta 2): marker via orthology, IEA based on Itgb2 (Rno)
- KDR (kinase insert domain receptor): marker, IEP PMID:17651148
- LPP (LIM domain containing preferred translocation partner in lipoma): implicated, IAGP PMID:32082391
- LTC4S (leukotriene C4 synthase): implicated, IAGP PMID:16730545
- MMP2 (matrix metallopeptidase 2): marker, IEP PMID:19786210
- MMP9 (matrix metallopeptidase 9): implicated, IAGP PMID:22237587 | marker, IEP PMID:19786210
- MUC1 (mucin 1, cell surface associated): implicated via orthology, IEA based on Muc1 (Rno) | marker via orthology, IEA based on Muc1 (Rno) | marker, IEP PMID:31425778
- MUC5AC (mucin 5AC, oligomeric mucus/gel-forming): marker via orthology, IEA based on Muc5ac (Rno)
- NOD1 (nucleotide binding oligomerization domain containing 1): implicated, IAGP PMID:16918516 | marker, IEP PMID:23858718
- NOD2 (nucleotide binding oligomerization domain containing 2): marker, IEP PMID:23858718 | implicated, IAGP PMID:16008671
- NOS2 (nitric oxide synthase 2): marker, IEP PMID:12778764
- NOS3 (nitric oxide synthase 3): implicated, IAGP PMID:18086269
- NPSR1 (neuropeptide S receptor 1): implicated, IGI PMID:18305139; IAGP PMID:23663310
- NR3C1 (nuclear receptor subfamily 3 group C member 1): marker, IEP PMID:20185258
- PON1 (paraoxonase 1): marker, IEP PMID:23406590
- PPARG (peroxisome proliferator activated receptor gamma): marker, IEP PMID:17116814
- PRKG1 (protein kinase cGMP-dependent 1): marker via orthology, IEA based on Prkg1 (Rno)
- PTGS1 (prostaglandin-endoperoxide synthase 1): marker, IEP PMID:19364335
- RNASE3 (ribonuclease A family member 3): marker via orthology, IEA based on Rnase3 (Rno)
- RORA (RAR related orphan receptor A): implicated, IAGP PMID:35636076
- SCGB1A1 (secretoglobin family 1A member 1): marker, IEP PMID:15836756
- SCGB3A2 (secretoglobin family 3A member 2): implicated, IAGP PMID:21410962
- TACR1 (tachykinin receptor 1): marker via orthology, IEA based on Tacr1 (Rno)
- TBXA2R (thromboxane A2 receptor): implicated, IMP PMID:15247523
- TGFB1 (transforming growth factor beta 1): marker via orthology, IEA based on Tgfb1 (Rno)
- TLR2 (toll like receptor 2): implicated, IAGP PMID:22402138 | marker, IEP PMID:22555057; IEP PMID:18219831
- TLR3 (toll like receptor 3): marker, IEP PMID:19752565
- TLR4 (toll like receptor 4): implicated, IDA PMID:17069098; IAGP PMID:23639307; IAGP PMID:18517079; 1 more | marker, IEP PMID:22577387; IEP PMID:22555057
- TLR7 (toll like receptor 7): implicated, IAGP PMID:22857391
- TLR8 (toll like receptor 8): implicated, IAGP PMID:22857391
- TLR9 (toll like receptor 9): marker, IEP PMID:22577387
- TNC (tenascin C): implicated, IGI PMID:18305139; IAGP PMID:18305139
- TNS1 (tensin 1): implicated, IAGP PMID:24388013
- TSLP (thymic stromal lymphopoietin): implicated, IDA PMID:27012942 | marker, IEP PMID:19968632
- VEGFA (vascular endothelial growth factor A): marker, IEP PMID:12633568
- WDR36 (WD repeat domain 36): implicated, IAGP PMID:32082391
- XPC (XPC complex subunit, DNA damage recognition and repair factor): implicated, IAGP PMID:35693108

Shown not to apply (4):
- TLR4 : not implicated, IAGP PMID:19763595
- IL18 : not implicated, IAGP PMID:22840759; IAGP PMID:12532106
- ACE (angiotensin I converting enzyme): not implicated, IAGP PMID:15112973
- IL13 : not implicated, IAGP PMID:12928861
